# Ash2l (ASH2 like histone lysine methyltransferase complex subunit)

Organism: Mus musculus
Source: TransmiR v3, ChIP-seq

Level 1: binding at a predicted promoter (151):
mmu-let-7i, mmu-mir-101a, mmu-mir-101c, mmu-mir-103-2, mmu-mir-106b, mmu-mir-107, mmu-mir-12180, mmu-mir-12185, mmu-mir-12188, mmu-mir-12191, mmu-mir-12192, mmu-mir-12193, mmu-mir-12194, mmu-mir-12197, mmu-mir-12201, mmu-mir-12202, mmu-mir-12206, mmu-mir-1231, mmu-mir-124-2, mmu-mir-1249, mmu-mir-125b-2, mmu-mir-1271, mmu-mir-129-2, mmu-mir-130a, mmu-mir-135b,
mmu-mir-138-2, mmu-mir-146b, mmu-mir-149, mmu-mir-17, mmu-mir-185, mmu-mir-18a, mmu-mir-1901, mmu-mir-1902, mmu-mir-1905, mmu-mir-191, mmu-mir-1931, mmu-mir-1936, mmu-mir-193b, mmu-mir-1945, mmu-mir-1946b, mmu-mir-1956, mmu-mir-1970b, mmu-mir-1970c, mmu-mir-19a, mmu-mir-19b-1, mmu-mir-20a, mmu-mir-219a-1, mmu-mir-21a, mmu-mir-25, mmu-mir-26a-2,
mmu-mir-2861, mmu-mir-3057, mmu-mir-3075, mmu-mir-3083b, mmu-mir-3086, mmu-mir-3087, mmu-mir-3093, mmu-mir-3104, mmu-mir-32, mmu-mir-338, mmu-mir-339, mmu-mir-342, mmu-mir-365-1, mmu-mir-378a, mmu-mir-383, mmu-mir-3960, mmu-mir-425, mmu-mir-486a, mmu-mir-488, mmu-mir-496b, mmu-mir-497b, mmu-mir-505, mmu-mir-5098, mmu-mir-5104b, mmu-mir-5106,
mmu-mir-5119, mmu-mir-5126, mmu-mir-5129, mmu-mir-5130, mmu-mir-5131, mmu-mir-5136, mmu-mir-546, mmu-mir-5615-1, mmu-mir-5620, mmu-mir-5627, mmu-mir-6236, mmu-mir-6241, mmu-mir-6335, mmu-mir-6374, mmu-mir-6387, mmu-mir-6402, mmu-mir-6538, mmu-mir-670, mmu-mir-672, mmu-mir-688, mmu-mir-6899, mmu-mir-6903, mmu-mir-6906, mmu-mir-6929, mmu-mir-6939,
mmu-mir-6940, mmu-mir-6941, mmu-mir-6944, mmu-mir-695, mmu-mir-6962, mmu-mir-6976, mmu-mir-6977, mmu-mir-6987, mmu-mir-6995, mmu-mir-7004, mmu-mir-701, mmu-mir-7018, mmu-mir-7022, mmu-mir-7033, mmu-mir-7036a, mmu-mir-7053, mmu-mir-706, mmu-mir-707, mmu-mir-7077, mmu-mir-7078, mmu-mir-7085, mmu-mir-7087, mmu-mir-7088, mmu-mir-7117, mmu-mir-7224,
mmu-mir-7226, mmu-mir-7227, mmu-mir-7231, mmu-mir-7235, mmu-mir-7236, mmu-mir-7237, mmu-mir-762, mmu-mir-7654, mmu-mir-7655, mmu-mir-7657, mmu-mir-8091, mmu-mir-8101, mmu-mir-8105, mmu-mir-8107, mmu-mir-8108, mmu-mir-8109, mmu-mir-8110, mmu-mir-8114, mmu-mir-8120, mmu-mir-9-1, mmu-mir-9-2, mmu-mir-9-3, mmu-mir-92a-1, mmu-mir-93, mmu-mir-9b-1,
mmu-mir-9b-2

Level 2: binding at a promoter supported by high-throughput data (313):
mmu-let-7a-1, mmu-let-7d, mmu-let-7f-1, mmu-let-7f-2, mmu-let-7g, mmu-mir-101b, mmu-mir-103-1, mmu-mir-1190, mmu-mir-1191a, mmu-mir-1192, mmu-mir-124-3, mmu-mir-128-1, mmu-mir-1291, mmu-mir-1306, mmu-mir-140, mmu-mir-148a, mmu-mir-148b, mmu-mir-151, mmu-mir-15a, mmu-mir-15b, mmu-mir-16-1, mmu-mir-16-2, mmu-mir-181c, mmu-mir-181d, mmu-mir-1839,
mmu-mir-1843b, mmu-mir-186, mmu-mir-188, mmu-mir-1892, mmu-mir-1893, mmu-mir-1894, mmu-mir-1898, mmu-mir-1927, mmu-mir-1929, mmu-mir-1930, mmu-mir-1933, mmu-mir-1934, mmu-mir-1938, mmu-mir-193a, mmu-mir-1943, mmu-mir-1947, mmu-mir-1948, mmu-mir-1950, mmu-mir-1951, mmu-mir-1957a, mmu-mir-1958, mmu-mir-1960, mmu-mir-1966, mmu-mir-1967, mmu-mir-1981,
mmu-mir-1982, mmu-mir-1b, mmu-mir-207, mmu-mir-219c, mmu-mir-23b, mmu-mir-24-1, mmu-mir-26a-1, mmu-mir-27b, mmu-mir-28a, mmu-mir-29b-2, mmu-mir-29c, mmu-mir-301a, mmu-mir-3058, mmu-mir-3060, mmu-mir-3061, mmu-mir-3062, mmu-mir-3063, mmu-mir-3064, mmu-mir-3066, mmu-mir-3067, mmu-mir-3068, mmu-mir-3069, mmu-mir-3076, mmu-mir-3077, mmu-mir-3081,
mmu-mir-3082, mmu-mir-3084-1, mmu-mir-3084-2, mmu-mir-3091, mmu-mir-3092, mmu-mir-3094, mmu-mir-3095, mmu-mir-3098, mmu-mir-30c-1, mmu-mir-30d, mmu-mir-30e, mmu-mir-3101, mmu-mir-3102, mmu-mir-3103, mmu-mir-3112, mmu-mir-3113, mmu-mir-320, mmu-mir-324, mmu-mir-33, mmu-mir-331, mmu-mir-335, mmu-mir-340, mmu-mir-343, mmu-mir-344-1, mmu-mir-344-2,
mmu-mir-344b, mmu-mir-344c, mmu-mir-344d-1, mmu-mir-344d-2, mmu-mir-344d-3, mmu-mir-344e, mmu-mir-344g, mmu-mir-344h-1, mmu-mir-344h-2, mmu-mir-345, mmu-mir-3473d, mmu-mir-3473e, mmu-mir-3473f, mmu-mir-3473g, mmu-mir-3474, mmu-mir-350, mmu-mir-3535, mmu-mir-3569, mmu-mir-3572, mmu-mir-3618, mmu-mir-362, mmu-mir-3971, mmu-mir-423, mmu-mir-491, mmu-mir-500,
mmu-mir-501, mmu-mir-5100, mmu-mir-5101, mmu-mir-5113, mmu-mir-5121, mmu-mir-5122, mmu-mir-5123, mmu-mir-5125, mmu-mir-5128, mmu-mir-5133, mmu-mir-5134, mmu-mir-532, mmu-mir-5617, mmu-mir-5618, mmu-mir-5619, mmu-mir-5621, mmu-mir-5622, mmu-mir-5623, mmu-mir-5624, mmu-mir-568, mmu-mir-5710, mmu-mir-6345, mmu-mir-6371, mmu-mir-6391, mmu-mir-6392,
mmu-mir-6394, mmu-mir-6399, mmu-mir-6403, mmu-mir-6407, mmu-mir-6418, mmu-mir-6516, mmu-mir-6541, mmu-mir-664, mmu-mir-6769b, mmu-mir-677, mmu-mir-678, mmu-mir-686, mmu-mir-687, mmu-mir-6897, mmu-mir-6898, mmu-mir-6900, mmu-mir-6902, mmu-mir-6904, mmu-mir-6905, mmu-mir-6907, mmu-mir-6910, mmu-mir-6912, mmu-mir-6913, mmu-mir-6914, mmu-mir-6915,
mmu-mir-6916, mmu-mir-6918, mmu-mir-6919, mmu-mir-692-1, mmu-mir-6920, mmu-mir-6925, mmu-mir-6926, mmu-mir-6928, mmu-mir-693, mmu-mir-6931, mmu-mir-6932, mmu-mir-6933, mmu-mir-6934, mmu-mir-6935, mmu-mir-6936, mmu-mir-6938, mmu-mir-6945, mmu-mir-6946, mmu-mir-6947, mmu-mir-6948, mmu-mir-6951, mmu-mir-6952, mmu-mir-6953, mmu-mir-6954, mmu-mir-6955,
mmu-mir-6958, mmu-mir-6959, mmu-mir-6960, mmu-mir-6965, mmu-mir-6967-1, mmu-mir-6967-2, mmu-mir-6968, mmu-mir-697, mmu-mir-6975, mmu-mir-6979, mmu-mir-6984, mmu-mir-6986, mmu-mir-6988, mmu-mir-6990, mmu-mir-6991, mmu-mir-6992, mmu-mir-6993, mmu-mir-6994, mmu-mir-6997, mmu-mir-6998, mmu-mir-7002, mmu-mir-7006, mmu-mir-7008, mmu-mir-7013, mmu-mir-7015,
mmu-mir-7016, mmu-mir-7017, mmu-mir-7019, mmu-mir-702, mmu-mir-7020, mmu-mir-7021, mmu-mir-7024, mmu-mir-7026, mmu-mir-7027, mmu-mir-7028, mmu-mir-7030, mmu-mir-7031, mmu-mir-7034, mmu-mir-7036b, mmu-mir-7038, mmu-mir-704, mmu-mir-7041, mmu-mir-7042, mmu-mir-7045, mmu-mir-7049, mmu-mir-705, mmu-mir-7054, mmu-mir-7056, mmu-mir-7060, mmu-mir-7061,
mmu-mir-7063, mmu-mir-7065, mmu-mir-7067, mmu-mir-7068, mmu-mir-7069, mmu-mir-7070, mmu-mir-7071, mmu-mir-7073, mmu-mir-7075, mmu-mir-7079, mmu-mir-708, mmu-mir-7081, mmu-mir-7082, mmu-mir-7089, mmu-mir-709, mmu-mir-7090, mmu-mir-7092, mmu-mir-7115, mmu-mir-7116, mmu-mir-7118, mmu-mir-7119, mmu-mir-719, mmu-mir-721, mmu-mir-7219, mmu-mir-7225,
mmu-mir-7238, mmu-mir-744, mmu-mir-7578, mmu-mir-760, mmu-mir-761, mmu-mir-763, mmu-mir-7646, mmu-mir-7647, mmu-mir-7650, mmu-mir-7651, mmu-mir-7652, mmu-mir-7659, mmu-mir-7663, mmu-mir-7665, mmu-mir-7666, mmu-mir-7667, mmu-mir-7669, mmu-mir-7670, mmu-mir-7672, mmu-mir-7673, mmu-mir-7674, mmu-mir-7675, mmu-mir-7682, mmu-mir-7a-1, mmu-mir-8092,
mmu-mir-8093, mmu-mir-8094, mmu-mir-8097, mmu-mir-8098, mmu-mir-8100, mmu-mir-8102, mmu-mir-8104, mmu-mir-8106, mmu-mir-8112, mmu-mir-8118, mmu-mir-872, mmu-mir-877, mmu-mir-98
